Relations of Homo sapiens KRT38 in curated interaction databases, through Pathway Commons

KRT38 interacts with ABI3 (IntAct/BioGRID) [PMID 32296183]; ALMS1 (BioGRID) [PMID 33961781]; AMOTL2 (IntAct/BioGRID) [PMID 25416956, 33961781]; ANKRD36BP1 (IntAct/BioGRID) [PMID 25416956]; APC (BioGRID) [PMID 33961781]; APPBP2 (BioGRID) [PMID 33961781]; ASPM (BioGRID) [PMID 33961781]; ATF3 (BioGRID) [PMID 33961781]; ATF7IP (BioGRID) [PMID 33961781]; ATG16L1 (BioGRID) [PMID 33961781]; ATG5 (BioGRID) [PMID 33961781]; BEND3 (BioGRID) [PMID 33961781]; BEX2 (IntAct/BioGRID) [PMID 25416956]; BRCA2 (BioGRID) [PMID 33961781]; BRME1 (IntAct/BioGRID) [PMID 25416956]; C1orf216 (IntAct/BioGRID) [PMID 25416956, 32296183]; CCDC102A (BioGRID) [PMID 33961781]; CCDC120 (IntAct/BioGRID) [PMID 32296183]; CCDC146 (IntAct/BioGRID) [PMID 25416956, 29892012, 32296183]; CCDC186 (BioGRID) [PMID 33961781]; CCDC22 (BioGRID) [PMID 33961781]; CCDC40 (BioGRID) [PMID 33961781]; CCDC85B (BioGRID) [PMID 33961781]; CCDC85C (BioGRID) [PMID 33961781]; CCDC93 (BioGRID) [PMID 33961781].
KRT38 interacts with CCHCR1 (BioGRID) [PMID 33961781]; CCP110 (BioGRID) [PMID 33961781]; CD300A (IntAct/BioGRID) [PMID 25416956]; CDK5RAP2 (BioGRID) [PMID 33961781]; CEBPG (BioGRID) [PMID 33961781]; CENPH (BioGRID) [PMID 33961781]; CEP152 (BioGRID) [PMID 33961781]; CEP164 (BioGRID) [PMID 33961781]; CEP55 (BioGRID) [PMID 33961781]; CEP57L1 (IntAct/BioGRID) [PMID 25416956]; CEP63 (BioGRID) [PMID 33961781]; CEP97 (BioGRID) [PMID 33961781]; CNOT10 (BioGRID) [PMID 33961781]; CREB1 (BioGRID) [PMID 33961781]; DDX24 (BioGRID) [PMID 35864588]; DISC1 (BioGRID) [PMID 33961781]; DMRT3 (IntAct/BioGRID) [PMID 32296183]; DTNB (IntAct/BioGRID) [PMID 32296183]; EEA1 (BioGRID) [PMID 33961781]; EPS15 (BioGRID) [PMID 19380743]; ERC1 (BioGRID) [PMID 33961781]; ERC2 (BioGRID) [PMID 33961781]; EXOC4 (BioGRID) [PMID 33961781]; EXPH5 (BioGRID) [PMID 33961781]; FAAP100 (BioGRID) [PMID 33961781].
KRT38 interacts with FAM110A (IntAct/BioGRID) [PMID 32296183]; FAM90A1 (IntAct/BioGRID) [PMID 25416956]; FYCO1 (BioGRID) [PMID 33961781]; GAN (BioGRID) [PMID 33961781]; GLRX3 (IntAct/BioGRID) [PMID 25416956]; GNG10 (IntAct/BioGRID) [PMID 25416956, 29892012, 31515488]; GNG13 (IntAct/BioGRID) [PMID 32296183]; HAUS1 (IntAct/BioGRID) [PMID 25416956, 29892012, 33961781]; HAUS4 (BioGRID) [PMID 33961781]; HAUS5 (BioGRID) [PMID 33961781]; HAUS6 (BioGRID) [PMID 33961781]; HDAC4 (IntAct/BioGRID) [PMID 25416956]; HEXIM1 (BioGRID) [PMID 29845934]; HGS (IntAct/BioGRID) [PMID 25416956, 26871637, 32296183]; HMG20B (IntAct/BioGRID) [PMID 25416956, 29892012]; HOOK1 (BioGRID) [PMID 33961781]; HOXA1 (IntAct/BioGRID) [PMID 25416956, 32296183]; HSF4 (IntAct/BioGRID) [PMID 32296183]; IQGAP3 (BioGRID) [PMID 33961781]; KAT14 (BioGRID) [PMID 33961781]; KDM1A (BioGRID) [PMID 25416956]; KIF20A (BioGRID) [PMID 33961781]; KIF2C (BioGRID) [PMID 33961781]; KIF5A (BioGRID) [PMID 33961781]; KIF7 (BioGRID) [PMID 33961781].
KRT38 interacts with KIFC3 (IntAct/BioGRID) [PMID 32296183]; KLHL38 (IntAct/BioGRID) [PMID 25416956, 32296183]; KRBA1 (BioGRID) [PMID 33961781]; KRT1 (IntAct/BioGRID) [PMID 32296183]; KRT2 (IntAct/BioGRID) [PMID 25416956, 25910212, 29892012, 31515488]; KRT3 (IntAct/BioGRID) [PMID 32296183]; KRT4 (IntAct/BioGRID) [PMID 25416956, 29892012, 31515488, 32296183]; KRT5 (IntAct/BioGRID) [PMID 25416956, 32296183]; KRT6A (IntAct/BioGRID) [PMID 25416956, 25910212, 29892012, 31515488, 32296183]; KRT6B (IntAct/BioGRID) [PMID 25416956, 32296183]; KRT6C (IntAct/BioGRID) [PMID 25416956, 32296183]; KRT71 (IntAct/BioGRID) [PMID 25416956, 32296183]; KRT72 (IntAct/BioGRID) [PMID 32296183]; KRT74 (IntAct/BioGRID) [PMID 32296183]; KRT75 (IntAct/BioGRID) [PMID 32296183]; KRT76 (IntAct/BioGRID) [PMID 32296183]; KRT79 (IntAct/BioGRID) [PMID 25416956, 29892012, 31515488]; KRT8 (IntAct/BioGRID) [PMID 25416956, 29892012, 31515488, 32296183]; KRT80 (IntAct/BioGRID) [PMID 32296183]; KRT81 (IntAct/BioGRID) [PMID 25416956, 29892012, 32296183]; KRT83 (IntAct/BioGRID) [PMID 25416956, 29892012, 32296183]; KRT85 (IntAct/BioGRID) [PMID 32296183]; KRT86 (IntAct/BioGRID) [PMID 32296183]; KXD1 (BioGRID) [PMID 33961781]; LHX4 (BioGRID) [PMID 26871637].
KRT38 interacts with LMNA (BioGRID) [PMID 33961781]; LMO3 (IntAct/BioGRID) [PMID 32296183]; LMO4 (IntAct/BioGRID) [PMID 32296183]; MAGEB4 (IntAct/BioGRID) [PMID 25416956, 29892012]; MAPKBP1 (IntAct/BioGRID) [PMID 32296183]; MCC (BioGRID) [PMID 33961781]; MTFR1 (BioGRID) [PMID 33961781]; MYO5C (BioGRID) [PMID 33961781]; MYO9A (BioGRID) [PMID 33961781]; NAV1 (BioGRID) [PMID 33961781]; NEFM (BioGRID) [PMID 33961781]; NIN (BioGRID) [PMID 33961781]; NUF2 (BioGRID) [PMID 33961781]; NUPR1 (BioGRID) [PMID 32780723]; ODF2L (BioGRID) [PMID 33961781]; OFD1 (BioGRID) [PMID 33961781]; PCM1 (BioGRID) [PMID 33961781]; PCNT (BioGRID) [PMID 33961781]; PIBF1 (BioGRID) [PMID 33961781]; PIK3R2 (IntAct/BioGRID) [PMID 25416956, 29892012]; PIN1 (IntAct/BioGRID) [PMID 25416956, 32296183]; PKN3 (BioGRID) [PMID 33961781]; POTEI (BioGRID) [PMID 33961781]; POU4F2 (IntAct/BioGRID) [PMID 32296183]; PRR14L (BioGRID) [PMID 33961781].
KRT38 interacts with PSMA1 (IntAct/BioGRID) [PMID 25416956, 32296183]; PSMC5 (IntAct/BioGRID) [PMID 25416956, 29892012, 31515488]; PTGER3 (IntAct/BioGRID) [PMID 25416956, 29892012]; RAD51 (BioGRID) [PMID 33961781]; RAI14 (BioGRID) [PMID 33961781]; RET (BioGRID) [PMID 33961781]; RFWD3 (BioGRID) [PMID 33961781]; RHPN1-AS1 (IntAct/BioGRID) [PMID 25416956]; RNF40 (BioGRID) [PMID 33961781]; SCNM1 (IntAct/BioGRID) [PMID 25416956, 29892012, 31515488, 32296183]; SEPTIN10 (BioGRID) [PMID 33961781]; SMARCD1 (IntAct/BioGRID) [PMID 32296183]; SPAG5 (BioGRID) [PMID 33961781]; SSNA1 (BioGRID) [PMID 33961781]; TBC1D21 (IntAct/BioGRID) [PMID 32296183]; TEDC1 (BioGRID) [PMID 33961781]; THAP11 (BioGRID) [PMID 33961781]; TRAF3 (BioGRID) [PMID 33961781]; TRIM24 (BioGRID) [PMID 33961781]; TRIM32 (BioGRID) [PMID 33961781]; TRIM33 (BioGRID) [PMID 33961781]; TRIM37 (BioGRID) [PMID 33961781]; TRIM62 (BioGRID) [PMID 33961781]; TRIML2 (IntAct/BioGRID) [PMID 32296183]; TROAP (BioGRID) [PMID 33961781].
KRT38 interacts with TSC1 (BioGRID) [PMID 33961781]; TXLNA (IntAct/BioGRID) [PMID 25416956, 29892012, 31515488, 33961781]; TXLNB (IntAct/BioGRID) [PMID 25416956, 29892012, 31515488, 32296183]; TXLNG (BioGRID) [PMID 33961781]; TXNDC5 (IntAct/BioGRID) [PMID 25416956, 29892012]; USHBP1 (IntAct/BioGRID) [PMID 25416956, 32296183]; UTP23 (IntAct/BioGRID) [PMID 32296183]; VCPIP1 (BioGRID) [PMID 33961781]; VPS18 (BioGRID) [PMID 33961781]; VPS53 (BioGRID) [PMID 33961781]; WAC (BioGRID) [PMID 33961781]; YWHAG (IntAct) [PMID 17353931]; ZC4H2 (BioGRID) [PMID 33961781]; ZFYVE21 (IntAct/BioGRID) [PMID 25416956]; ZNF195 (BioGRID) [PMID 33961781]; ZNF20 (IntAct/BioGRID) [PMID 25416956]; ZNF318 (BioGRID) [PMID 33961781]; ZNF417 (IntAct/BioGRID) [PMID 25416956, 32296183]; ZNF587 (IntAct/BioGRID) [PMID 25416956]; ZWINT (BioGRID) [PMID 33961781]; ZYG11A (BioGRID) [PMID 33961781].